regulation of protein localization to chromatin
Candida albicans SC5314, Gene Ontology annotations

Any process that modulates the frequency, rate or extent of protein localization to chromatin.

Identifier: GO:1905634
Synonyms: regulation of protein localisation to chromatin
Parent terms: is a regulation of protein localization
Regulates: regulates protein localization to chromatin
Aspect: biological process
Evidence codes: IEA electronic annotation

Genes annotated directly (1):
- CDC6 (AAA family ATPase): acts upstream of or within, IEA
